GO term: NAD(P)H dehydrogenase (quinone) activity
Species: Gallus gallus
Database: Gene Ontology annotations
Description: Catalysis of the reaction: NAD(P)H + H+ + a quinone = NAD(P)+ + a quinol.
Identifier: GO:0003955
Parent terms: is a oxidoreductase activity, acting on NAD(P)H, quinone or similar compound as acceptor
Child terms with annotated genes: NADPH dehydrogenase (quinone) activity (2); NADH dehydrogenase (quinone) (non-electrogenic) activity (2)
Aspect: molecular function
Evidence codes: IBA biological aspect of ancestor; IEA electronic annotation

Genes annotated directly (2):
- NQO1 (NAD(P)H quinone dehydrogenase 1): enables, IEA; IBA
- NQO2 (NAD(P)H quinone dehydrogenase 2): enables, IBA

Further genes annotated to more specific terms (2):
VAT1, RTN4IP1
